# Glycoside hydrolase family 18 (GH18)

Organism: Drosophila melanogaster
Source: FlyBase gene groups

Imaginal disc growth factors (IDGF) (6):
Idgf1 Idgf2 Idgf3 Idgf4 Idgf5 Idgf6

Chitinases (CHT) (9):
- Cht10 (Chitinase 10)
- Cht11 (Chitinase 11)
- Cht2 (Chitinase 2)
- Cht4 (Chitinase 4)
- Cht5 (Chitinase 5)
- Cht6 (Chitinase 6)
- Cht7 (Chitinase 7)
- Cht8 (Chitinase 8)
- Cht9 (Chitinase 9)

Stabilin-1 interacting chitolectins (S-CHTO) (1):
- CG8460 (uncharacterized protein)

Pseudo-chitinases (PSCHT) (1):
Cht12

Identifier: FBgg0000496
Child terms with annotated genes: Imaginal disc growth factors (IDGF) (6); Chitinases (CHT) (9); Stabilin-1 interacting chitolectins (S-CHTO) (1); Pseudo-chitinases (PSCHT) (1)
